Organism: Mus musculus
Source: miEAA, miRWalk GO mature

microRNAs (1):
- mmu-miR-696

microRNA set: GO0022904 respiratory electron transport chain
